Organism: Homo sapiens
Source: miEAA, GO Annotations indirect mature

microRNAs (50):
hsa-let-7a-2-3p, hsa-let-7b-5p, hsa-let-7c-3p, hsa-let-7g-3p, hsa-miR-100-5p, hsa-miR-101-3p, hsa-miR-103a-3p, hsa-miR-107, hsa-miR-1262, hsa-miR-144-3p, hsa-miR-151a-5p, hsa-miR-186-5p, hsa-miR-25-3p, hsa-miR-3133, hsa-miR-3160-3p, hsa-miR-32-5p, hsa-miR-363-3p, hsa-miR-3667-5p, hsa-miR-367-3p, hsa-miR-373-3p, hsa-miR-375-3p, hsa-miR-424-5p, hsa-miR-4487, hsa-miR-4511, hsa-miR-4679,
hsa-miR-4701-3p, hsa-miR-4793-3p, hsa-miR-493-5p, hsa-miR-500a-3p, hsa-miR-508-5p, hsa-miR-542-3p, hsa-miR-558, hsa-miR-606, hsa-miR-6512-3p, hsa-miR-661, hsa-miR-6720-5p, hsa-miR-6736-5p, hsa-miR-6742-3p, hsa-miR-6776-5p, hsa-miR-6849-3p, hsa-miR-766-3p, hsa-miR-767-5p, hsa-miR-7703, hsa-miR-8070, hsa-miR-877-3p, hsa-miR-92a-3p, hsa-miR-92b-3p, hsa-miR-98-5p, hsa-miR-99a-5p, hsa-miR-99b-5p

microRNA set: ACF complex (GO:0016590)
